# GTEx Testis 20-29 vs 40-49

Organism: Homo sapiens
Source: Enrichr library GTEx Aging Signatures 2021
Set type: genes differentially expressed between older and younger samples
Resource: https://gtexportal.org/

Up-regulated or higher (250):
CCL16, RN7SKP38, MTCO3P4, RN7SKP161, MTND4P23, RPS14P1, LINC01264, NDUFS5P6, RPLP0P5, MRPL50P1, FCGR3B, ERVV-2, RPS6P1, PSG6, C10orf71, DEFB129, LAX1, LINC02075, LINC01898, RPL23AP55, RPL9P16, PELATON, SLAMF7, RPL13AP11, LINC02716,
SCARNA5, GATD3, LINC01668, SPANXA1, NOL8P1, CXCR5, MROCKI, HSP90AB7P, RPS10P24, LOC100420385, RPL21P20, AMD1P1, FCRLA, RPS16P1, H2BC26, RPS12P7, SULT1C3, MTND4LP32, RPS2P54, SYNPR, LOC646666, CNOT4P1, LOC729558, HSD3B2, SCUBE1-AS1,
TOMM20P3, MEOX1, RPL7P6, RPL10AP2, ANGPTL7, CXCL13, PGAM4, MTND4P24, LOC100422622, NPIPA7, RPS2P34, LINC01139, BTNL3, H3C14, LINC01877, LINC00374, LINC01903, BCAP31P2, TUBB4BP2, HBA2, NUTM2E, SPANXC, RNU6-1091P, LINC01951, CNN2P12,
NACA3P, SNORA71E, LINC02582, RN7SL736P, HBB, FGF1, POSTN, C1QL3, TMEM92-AS1, LY9, RPS3AP37, RPS2P3, LINC00678, LOC100996792, DNM1P49, HJV, KRTAP4-6, LINC02349, DUX4L9, RPS4XP1, LINC01541, LINC02601, IFI44L, PNLIP, INTS6L-AS1,
EDA2R, MTCO1P15, FOXB2, RPL23P3, ART4, OR8B5P, RPL23AP88, LOC388282, RPL12P36, RN7SL15P, ARL14, PTCHD4, OR7E90P, MIR124-2HG, LOC100419356, UTS2, CPA3, RPL35P1, KRT18P37, OR2W5, F11, MYO16-AS1, LOC100420801, RPL21P65, SH2D1A,
ANKRD44-AS1, KIF3AP1, MAS1L, PRSS1, HMGB3P10, DPP4-DT, HPN, PTGDR, HSFX2, MBL3P, LRRC30, CCNYL7, LDLRAD4-AS1, SFRP2, KIR3DL1, MTCO1P48, KRTAP21-1, CCL3L3, LOC391711, CBLN4, LOC101927136, RPL19P2, TLR7, RPS3AP16, ZNF92P1Y,
RPS3AP43, SRGN, FCN1, SOCS5P2, LRRC37A13P, HBM, KIF26B-AS1, RPL21P135, TFAP2D, DAOA-AS1, MYCBP2-AS2, KRT8P49, FOXD4L4, LINC02356, SNORD116-23, VHLL, RPL21P100, RPL23AP37, RNF186, LOC112268441, RN7SL217P, KRT18P25, RPS2P23, FKBP4P8, HOXD10,
BOLA2P3, BMX, C18orf15, HTD2, LOC101929538, CCL19, LINC01299, RN7SL45P, RN7SL316P, GPR174, MTND1P14, LINC01169, RNU6-1150P, LOC100507389, TUBB2BP1, KRTAP10-11, SLC25A51P2, LINC02539, MFAP5, LOC100420119, LGALS9C, RPL9P3, ADGRF5P1, RN7SL32P, MLC1,
ACKR1, FKBP4P2, FCGR3A, OR8K5, C1QC, OR5M8, LOC100287856, OR5M11, TTTY7, MTDHP4, LINC01817, CCT5P1, DUX4L16, HCG17, IL40, MMP26, LRRC14B, RPL13P6, LOC100128939, LINC01502, HSPE1P26, MAGI1-AS1, CCL4L2, LINC00460, KRTAP4-8,
KRT2, CXCL14, BAALC-AS2, LINC02090, RPS10P10, ST13P17, FOXC2-AS1, RPL21P130, NOX3, RHAG, LOC101928009, CLEC4E, OR4K7P, ADH1B, GIMAP5, LOC100422382, RPL21P39, HNRNPCP6, P2RY13, LINC02909, PLXDC1, RFPL4A, SERPINA4, PRELP, AKR1B10

Down-regulated or lower (250):
ADAM3A AGGF1P8 ARHGEF35 ATP5PBP1 BANCR BNIP3P25 BNIP3P3 CAPN9 CCAT2 CDY2B CFHR1 CHI3L1 CLDN17 CNGB3 COSMOC CRAT37 CRYGEP CSN3 CST2 CTAGE8 CYP2A6 CYP2C19 DEFA4 DEFB1 DOK5
DPYD-AS1 DUTP3 DUXA EEF1A1P16 EEF1A1P26 EIF3IP1 EIF4BP5 ELSPBP1 EN1 FAM216B FAM245A FAM86KP FDCSP FLJ20712 FLRT3 GAGE12H GARS1P1 GPR151 GPR158-AS1 GPR52 GPS2P1 GRAMD4P1 GRAMD4P5 GTF2IP11 HMGCLL1
HNRNPA1P6 HNRNPA3P11 HOXD12 HSFY2 IRGM ITIH6 KRT18P48 KRT18P52 KRTAP10-1 KRTAP10-12 KRTAP8-1 LECT2 LGALS14 LINC00273 LINC00457 LINC00887 LINC00911 LINC01040 LINC01239 LINC01360 LINC01386 LINC01433 LINC01807 LINC01845 LINC02167
LINC02217 LINC02239 LINC02355 LINC02441 LINC02483 LINC02524 LINC02639 LINC02742 LINC02760 LINC02783 LINC02798 LNCPRESS1 LNCSRLR LOC100127917 LOC100128248 LOC100128610 LOC100133029 LOC100419977 LOC100420057 LOC100420580 LOC100420802 LOC100421091 LOC100422453 LOC100422627 LOC101927310
LOC101927450 LOC101927557 LOC101928008 LOC101930041 LOC102724594 LOC102724710 LOC105372041 LOC105375638 LOC105378328 LOC107985164 LOC121725015 LOC400026 LOC645397 LSAMP-AS1 MAGEA9 MARK2P4 MGAT3-AS1 MRGPRX2 MRGPRX7P MRPS10P1 MTATP6P10 MTATP6P24 MTCO2P23 MTCO3P23 MTCYBP23
MTCYBP35 MTND1P9 MTND3P12 MTND5P32 MUC7 MXRA5Y MYF5 NCAPD2P1 NDUFA3P6 NDUFB4P3 NEK4P1 NGF-AS1 NPM1P17 OMP OR10D3 OR10G6 OR13C4 OR13C8 OR1D5 OR1M1 OR1P1 OR2L1P OR2V2 OR4C3 OR4C6
OR4E2 OR4K1 OR4N4 OR4V1P OR52E4 OR7E108P OR7E21P OR7E99P OR8K3 OSTN-AS1 PF4V1 PIP PPBPP2 PPIAP28 PRB4 PRELID1P7 PRRG3 PSMC1P2 PTTG3P RANP9 RASSF10-DT RBMY1F RGS4 RN7SKP116 RN7SKP5
RN7SL200P RN7SL221P RN7SL384P RN7SL472P RN7SL480P RN7SL497P RN7SL510P RN7SL679P RNU1-72P RNU1-88P RNU4-22P RNVU1-6 ROSSALIND RPL10AP13 RPL12P8 RPL18P5 RPL21P105 RPL21P114 RPL21P18 RPL21P50 RPL21P71 RPL21P93 RPL23AP12 RPL29P1 RPL34P24
RPL3P6 RPL7AP25 RPL7AP37 RPL7P10 RPL7P13 RPL7P44 RPL9P14 RPS15P8 RPS4XP3 RPS8P5 RPS8P7 RRBP1P1 SCHLAP1 SEPHS1P6 SERPINA3 SETSIP SLC22A9 SLC5A4P1 SLC9A9-AS1 SNORA5B SNORD13P3 SOD1P1 SOX14 SUCLA2P2 TAAR2
TAC4 TAS2R16 TAS2R38 TBC1D3E TBC1D3F TBC1D3H TCEAL4P1 TCP1P3 TFF2 TMEM244 TMPRSS11B TRIM49C TRIM51CP TRIM51JP TRIM64B TSPY8 TTTY20 UBD UBE2Q2P11 UGT2A3 UGT2B10 WASIR1 WFDC2 WFDC3 XAGE-4
